Organism: Mus musculus
Source: TransmiR v3, ChIP-seq

Level 1: binding at a predicted promoter (42):
- mmu-mir-101c
- mmu-mir-12196
- mmu-mir-12199
- mmu-mir-138-2
- mmu-mir-1894
- mmu-mir-1942
- mmu-mir-22
- mmu-mir-3064
- mmu-mir-33
- mmu-mir-339
- mmu-mir-3473d
- mmu-mir-381
- mmu-mir-487b
- mmu-mir-5108
- mmu-mir-511
- mmu-mir-5126
- mmu-mir-539
- mmu-mir-544
- mmu-mir-5615-1
- mmu-mir-6345
- mmu-mir-6360
- mmu-mir-6391
- mmu-mir-688
- mmu-mir-6896
- mmu-mir-6902
- mmu-mir-6903
- mmu-mir-6904
- mmu-mir-6926
- mmu-mir-6928
- mmu-mir-6933
- mmu-mir-6948
- mmu-mir-7005
- mmu-mir-701
- mmu-mir-7040
- mmu-mir-7057
- mmu-mir-7118
- mmu-mir-719
- mmu-mir-7229
- mmu-mir-760
- mmu-mir-7657
- mmu-mir-8103
- mmu-mir-9-2

Level 2: binding at a promoter supported by high-throughput data (22):
mmu-mir-6541, mmu-mir-6934, mmu-mir-5122, mmu-mir-7052, mmu-mir-7039, mmu-mir-5130, mmu-mir-7682, mmu-mir-148a, mmu-mir-5125, mmu-mir-207, mmu-mir-8098, mmu-mir-6911, mmu-mir-486b, mmu-mir-6967-2, mmu-mir-499, mmu-mir-7069, mmu-mir-151, mmu-mir-340, mmu-mir-7063, mmu-mir-1956, mmu-mir-5128, mmu-mir-7016

Transcription factor: Maff (Maf bZIP transcription factor F)
